Organism: Mus musculus
Source: TargetScan Mouse
Method: predicted from conserved seed matches in 3' UTRs; 8mer sites are usually the strongest, then 7mer-m8 and 7mer-A1

Predicted targets whose best site is 7mer-1a (24):
Ggnbp2 Zfp644 Ormdl1 Itgbl1 Yaf2 Mecom Stag2 Gm9804 Samd5 Slc4a4 Maf Sh3glb1 Ptbp2 Hhip Homez Spag17 Gan Itprid2 Srsf1 Igfbp5 Ap3m1 Sirpa Slc45a4 Rbmx

Predicted targets whose best site is 7mer-m8 (119):
- Ankrd13c (ankyrin repeat domain 13c)
- Smurf1 (SMAD specific E3 ubiquitin protein ligase 1)
- Dcaf12 (DDB1 and CUL4 associated factor 12)
- Zkscan1 (zinc finger with KRAB and SCAN domains 1)
- Manba (mannosidase, beta A, lysosomal)
- Jam2 (junction adhesion molecule 2)
- Arfgef1 (ARF guanine nucleotide exchange factor 1)
- Pde5a (phosphodiesterase 5A, cGMP-specific)
- Smarcad1 (SNF2 related chromatin remodeling ATPase with DExD box 1)
- Prex1 (phosphatidylinositol-3,4,5-trisphosphate-dependent Rac exchange factor 1)
- Agfg1 (ArfGAP with FG repeats 1)
- Six3 (sine oculis-related homeobox 3)
- Ndrg2 (N-myc downstream regulated gene 2)
- Sgce (sarcoglycan, epsilon)
- Nfib (nuclear factor I/B)
- Zcchc14 (zinc finger, CCHC domain containing 14)
- Kcnq3 (potassium voltage-gated channel, subfamily Q, member 3)
- Bach1 (BTB and CNC homology 1, basic leucine zipper transcription factor 1)
- Nlk (nemo like kinase)
- Ybx1 (Y box protein 1)
- Csnk2a1 (casein kinase 2, alpha 1 polypeptide)
- Atp8b1 (ATPase, class I, type 8B, member 1)
- Srsf12 (serine and arginine-rich splicing factor 12)
- Rab6b (RAB6B, member RAS oncogene family)
- Cacna1e (calcium channel, voltage-dependent, R type, alpha 1E subunit)
- Cnih3 (cornichon family AMPA receptor auxiliary protein 3)
- Gca (grancalcin)
- Serinc3 (serine incorporator 3)
- Gm9949 (predicted gene 9949)
- Mbnl2 (muscleblind like splicing factor 2)
- Tead1 (TEA domain family member 1)
- Macir (macrophage immunometabolism regulator)
- Baz1a (bromodomain adjacent to zinc finger domain 1A)
- Slc71a2 (solute carrier family 71 member 2)
- Amer2 (APC membrane recruitment 2)
- Tmem131 (transmembrane protein 131)
- Nrip1 (nuclear receptor interacting protein 1)
- Acp2 (acid phosphatase 2, lysosomal)
- Gabrb3 (GABRB3, gamma-aminobutyric acid type A receptor subunit beta 3)
- Septin3 (septin 3)
- Hipk3 (homeodomain interacting protein kinase 3)
- Gpkow (G patch domain and KOW motifs)
- Gm2a (GM2 ganglioside activator protein)
- Tcf7l2 (transcription factor 7 like 2, T cell specific, HMG box)
- Epc2 (enhancer of polycomb homolog 2)
- Ncbp1 (nuclear cap binding protein subunit 1)
- Nudt11 (nudix hydrolase 11)
- Ptgfrn (prostaglandin F2 receptor negative regulator)
- Abcb10 (ATP-binding cassette, sub-family B member 10)
- Exoc4 (exocyst complex component 4)
- Mtmr1 (myotubularin related protein 1)
- Lin9 (lin-9 DREAM MuvB core complex component)
- Mex3c (mex3 RNA binding family member C)
- Fbxo41 (F-box protein 41)
- Chdh (choline dehydrogenase)
- En2 (engrailed 2)
- Aff2 (AF4/FMR2 family, member 2)
- Slc17a6 (solute carrier family 17 (sodium-dependent inorganic phosphate cotransporter), member 6)
- Lratd2 (LRAT domain containing 2)
- Ccr7 (C-C motif chemokine receptor 7)
- Cilk1 (ciliogenesis associated kinase 1)
- Negr1 (neuronal growth regulator 1)
- Mief1 (mitochondrial elongation factor 1)
- Neurl1b (neuralized E3 ubiquitin protein ligase 1B)
- Rab39a (RAB39A, member RAS oncogene family)
- Dhx15 (DEAH-box helicase 15)
- Paip2 (polyadenylate-binding protein-interacting protein 2)
- Acvr1 (activin A receptor, type 1)
- Xirp2 (xin actin-binding repeat containing 2)
- Eif4g3 (eukaryotic translation initiation factor 4 gamma, 3)
- Akirin1 (akirin 1)
- Col19a1 (collagen, type XIX, alpha 1)
- Ugt8a (UDP galactosyltransferase 8A)
- Cltc (clathrin heavy chain)
- Bcorl1 (BCL6 co-repressor-like 1)
- Ost4 (oligosaccharyltransferase complex subunit 4 (non-catalytic))
- Ppme1 (protein phosphatase methylesterase 1)
- Hs3st3b1 (heparan sulfate (glucosamine) 3-O-sulfotransferase 3B1)
- Thbd (thrombomodulin)
- Ssr3 (signal sequence receptor, gamma)
- Limd2 (LIM domain containing 2)
- Hmgn3 (high mobility group nucleosomal binding domain 3)
- Tax1bp3 (Tax1 (human T cell leukemia virus type I) binding protein 3)
- Pcgf6 (polycomb group ring finger 6)
- Gm49322
- Runx3 (runt related transcription factor 3)
- Zfp280c (zinc finger protein 280C)
- Ywhaq (tyrosine 3-monooxygenase/tryptophan 5-monooxygenase activation protein theta)
- Elavl4 (ELAV like RNA binding protein 4)
- Spcs2 (signal peptidase complex subunit 2 homolog (S. cerevisiae))
- Ddx19b (DEAD box helicase 19b)
- Rpe (ribulose-5-phosphate-3-epimerase)
- Arid1b (AT-rich interaction domain 1B)
- Mlxipl (MLX interacting protein-like)
- Wdr20 (WD repeat domain 20)
- Ube2h (ubiquitin-conjugating enzyme E2H)
- Sgk1 (serum/glucocorticoid regulated kinase 1)
- Fgf6 (fibroblast growth factor 6)
- Zfp462 (zinc finger protein 462)
- Prps2 (phosphoribosyl pyrophosphate synthetase 2)
- Snx13 (sorting nexin 13)
- Camta1 (calmodulin binding transcription activator 1)
- Vezf1 (vascular endothelial zinc finger 1)
- Ulk4 (unc-51-like kinase 4)
- Adamts15 (ADAM metallopeptidase with thrombospondin type 1 motif 15)
- Lmtk3 (lemur tyrosine kinase 3)
- Zfp106 (zinc finger protein 106)
- Nudt17 (nudix hydrolase 17)
- Plppr2 (phospholipid phosphatase related 2)
- Stc1 (stanniocalcin 1)
- Bdnf (brain derived neurotrophic factor)
- Nkrf (NF-kappaB repressing factor)
- Srgap2 (SLIT-ROBO Rho GTPase activating protein 2)
- Lrp12 (low density lipoprotein-related protein 12)
- Ola1 (Obg-like ATPase 1)
- Eef1a1 (eukaryotic translation elongation factor 1 alpha 1)
- Rbm27 (RNA binding motif protein 27)
- Kmt2e (lysine (K)-specific methyltransferase 2E)
- Matr3 (matrin 3)

Predicted targets whose best site is 8mer (69):
- Leng9 (leukocyte receptor cluster (LRC) member 9)
- Ppp3cc (protein phosphatase 3, catalytic subunit, gamma isoform)
- Cimip6 (ciliary microtubule inner protein 6)
- Kcnmb4 (potassium large conductance calcium-activated channel, subfamily M, beta member 4)
- Dgke (diacylglycerol kinase, epsilon)
- Tenm3 (teneurin transmembrane protein 3)
- Cdk15 (cyclin dependent kinase 15)
- Cab39 (calcium binding protein 39)
- Chtf8 (CTF8, chromosome transmission fidelity factor 8)
- Pik3cb (phosphatidylinositol-4,5-bisphosphate 3-kinase catalytic subunit beta)
- Kmt5a (lysine methyltransferase 5A)
- Gpr101 (G protein-coupled receptor 101)
- Kcnb2 (potassium voltage gated channel, Shab-related subfamily, member 2)
- Top1 (topoisomerase (DNA) I)
- Ccdc85a (coiled-coil domain containing 85A)
- Slain1 (SLAIN motif family, member 1)
- Arih2 (ariadne RBR E3 ubiquitin protein ligase 2)
- Sptssb (serine palmitoyltransferase, small subunit B)
- 3110021N24Rik
- Shc4 (SHC (Src homology 2 domain containing) family, member 4)
- Sik3 (SIK family kinase 3)
- Khdrbs3 (KH domain containing, RNA binding, signal transduction associated 3)
- Ppp6r3 (protein phosphatase 6, regulatory subunit 3)
- Rbm26 (RNA binding motif protein 26)
- Syt1 (synaptotagmin I)
- Lgi2 (leucine-rich repeat LGI family, member 2)
- Fbxo28 (F-box protein 28)
- Mtmr9 (myotubularin related protein 9)
- Ctdspl2 (CTD small phosphatase like 2)
- Tet3 (tet methylcytosine dioxygenase 3)
- Nxph1 (neurexophilin 1)
- Atp5f1c (ATP synthase F1 subunit gamma)
- Cdh12 (cadherin 12)
- Ddx3x (DEAD box helicase 3, X-linked)
- Sparc (secreted acidic cysteine rich glycoprotein)
- B3galt1 (UDP-Gal:betaGlcNAc beta 1,3-galactosyltransferase, polypeptide 1)
- Trp53inp1 (transformation related protein 53 inducible nuclear protein 1)
- Samd12 (sterile alpha motif domain containing 12)
- Mcm9 (minichromosome maintenance 9 homologous recombination repair factor)
- Dach1 (dachshund family transcription factor 1)
- Nt5c2 (5'-nucleotidase, cytosolic II)
- Aqp2 (aquaporin 2)
- Usp3 (ubiquitin specific peptidase 3)
- Tppp (tubulin polymerization promoting protein)
- Ube2d2a (ubiquitin-conjugating enzyme E2D 2A)
- Lrrc19 (leucine rich repeat containing 19)
- Plekhh2 (pleckstrin homology, MyTH4 and FERM domain containing H2)
- Cpeb3 (cytoplasmic polyadenylation element binding protein 3)
- Nkap (NFKB activating protein)
- Cdk13 (cyclin dependent kinase 13)
- Mmp16 (matrix metallopeptidase 16)
- Ccnyl1 (cyclin Y-like 1)
- Gmfb (glia maturation factor, beta)
- N4bp2 (NEDD4 binding protein 2)
- Spcs3 (signal peptidase complex subunit 3 homolog (S. cerevisiae))
- Tnpo1 (transportin 1)
- Btbd7 (BTB domain containing 7)
- Cfap97 (cilia and flagella associated protein 97)
- Znrf3 (zinc and ring finger 3)
- Syt14 (synaptotagmin XIV)
- Amotl2 (angiomotin-like 2)
- Mbnl1 (muscleblind like splicing regulator 1)
- Hspa2 (heat shock protein family A (Hsp70) member 2)
- Cxxc4 (CXXC finger 4)
- Arhgef12 (Rho guanine nucleotide exchange factor 12)
- Gpr158 (G protein-coupled receptor 158)
- Pkib (protein kinase inhibitor beta, cAMP dependent, testis specific)
- Stk33 (serine/threonine kinase 33)
- Gmcl1 (germ cell-less, spermatogenesis associated 1)

microRNA family: miR-382-5p
